Organism: Homo sapiens
Source: Harmonizome dataset CTD Gene-Chemical Interactions
Set type: chemical
Association: gene-chemical associations by manual literature curation
Measurement: association by literature curation

Genes (13):
- ADIPOQ (adiponectin, C1Q and collagen domain containing)
- CCL3 (C-C motif chemokine ligand 3)
- CXCL1 (C-X-C motif chemokine ligand 1)
- CXCL2 (C-X-C motif chemokine ligand 2)
- EDN1 (endothelin 1)
- HMOX1 (heme oxygenase 1)
- HMOX2 (heme oxygenase 2)
- ICAM1 (intercellular adhesion molecule 1)
- IL6 (interleukin 6)
- MAPK9 (mitogen-activated protein kinase 9)
- MPO (myeloperoxidase)
- SLC2A4 (solute carrier family 2 member 4)
- TNF (tumor necrosis factor)

Gene set: chromium mesoporphyrin
Link: http://ctdbase.org/detail.go?type=chem&acc=C427471
